EAF2 (Homo sapiens): relations recorded in curated interaction databases

EAF2 interacts with AFF4 (IntAct/BioGRID) [PMID 21729782, 26186194, 28514442, 33961781]; BEND7 (IntAct/BioGRID) [PMID 21516116, 25416956, 27107012]; BIRC2 (IntAct/BioGRID) [PMID 25416956]; CCAR2 (BioGRID) [PMID 32152128]; DDX39A (BioGRID) [PMID 32393512]; DVL2 (BioGRID) [PMID 34299191]; EAF1 (IntAct/BioGRID) [PMID 26186194, 28514442, 33961781]; ELL (BioGRID/HPRD) [PMID 12446457, 27058417, 32152128, 36036574]; ELL2 (IntAct/BioGRID) [PMID 21729782, 27058417]; ELL3 (IntAct/BioGRID) [PMID 26186194, 28514442, 33961781]; GOLGA2 (IntAct/BioGRID) [PMID 27107012]; HIF1A (IntAct/BioGRID) [PMID 24421387]; IHO1 (IntAct/BioGRID) [PMID 27107012]; KIF4A (IntAct/BioGRID) [PMID 30021884]; LNX2 (IntAct/BioGRID) [PMID 27107012]; MED26 (IntAct/BioGRID) [PMID 21729782]; NECAB2 (IntAct/BioGRID) [PMID 27107012]; PIP4K2A (IntAct/BioGRID) [PMID 28514442, 33961781]; PNMA1 (IntAct/BioGRID) [PMID 27107012]; POU2F1 (BioGRID) [PMID 27465491]; PSME3 (IntAct/BioGRID) [PMID 21516116, 27107012]; RAMP2 (HPRD) [PMID 17395368]; RBBP4 (BioGRID) [PMID 24727455]; RBBP7 (BioGRID) [PMID 24727455]; RBPMS (IntAct/BioGRID) [PMID 27107012].
EAF2 interacts with SIAH2 (BioGRID) [PMID 27058417]; SSX2IP (BioGRID) [PMID 27107012]; STAC3 (IntAct/BioGRID) [PMID 27107012]; SYT2 (BioGRID) [PMID 33961781]; TCEA1 (HPRD) [PMID 12761297]; TCEA2 (IntAct/BioGRID/HPRD) [PMID 12761297, 32296183]; TFIP11 (IntAct/BioGRID) [PMID 27107012]; TFPT (IntAct/BioGRID) [PMID 17395368]; TLE5 (IntAct/BioGRID) [PMID 27107012]; TP53 (IntAct/BioGRID) [PMID 27107012]; TRIM23 (IntAct/BioGRID) [PMID 25416956]; VHL (BioGRID) [PMID 19258512]; XPO1 (BioGRID) [PMID 26673895].
EAF2 is in a complex with ACTL6A (CORUM) [PMID 15647280]; ACTR6 (CORUM) [PMID 15647280]; H2AZ1 (CORUM) [PMID 15647280]; RUVBL1 (CORUM) [PMID 15647280]; RUVBL2 (CORUM) [PMID 15647280]; SRCAP (CORUM) [PMID 15647280]; VPS72 (CORUM) [PMID 15647280]; YEATS4 (CORUM) [PMID 15647280]; ZNHIT1 (CORUM) [PMID 15647280].